Organism: Caenorhabditis elegans
Source: WormEnrichr library Coexpression Predicted GO Biological Process 2018
Set type: genes predicted for the term from their co-expression with genes already linked to it

Genes (200):
abt-1, abt-2, abt-5, acdh-8, acl-13, alg-3, alg-4, aman-3, anp-1, ant-1.3, ant-1.4, B0207.7, B0218.5, B0524.2, C02G6.2, C03C10.2, C05C12.1, C06A8.6, C08F8.6, C09D4.3, C10G11.8, C14A4.13, C14C10.1, C18H7.4, C25A8.5,
C27A7.5, C27D6.11, C27D8.1, C28A5.6, C28F5.4, C33F10.12, C34B2.3, C35E7.10, C49C8.1, C50F4.10, C55B7.10, C55C3.4, C56A3.8, C56G2.5, catp-4, cbs-2, cdc-25.4, clp-3, clp-6, cnnm-4, cnnm-5, cpb-2, cyc-2.2, cyn-2, cysl-4,
D2024.1, D2045.5, dhhc-12, elo-7, elo-8, F21F3.2, F22B3.8, F23C8.7, F23C8.8, F25F2.1, F26A1.3, F26A1.4, F26E4.5, F32B4.2, F33D11.7, F35C11.3, F36H12.9, F37A4.5, F38E1.3, F41G3.5, F53C3.1, F56F4.3, F57B9.8, F59A3.8, F59A6.4,
fer-1, fis-1, fog-3, frk-1, gcy-12, gcy-2, glct-6, glna-3, glo-4, gskl-2, gsp-3, gsp-4, H05L14.1, hecw-1, his-70, K06H7.8, K07A3.3, K09B11.5, K09E4.1, K11C4.1, kin-14, kin-21, kin-24, kin-26, kin-5,
kmo-2, M05D6.1, M7.7, marc-1, marc-2, mctp-1, mib-1, mps-3, msp-38, msp-77, nape-2, ncr-2, nhx-8, nkb-2, pck-3, R05H5.4, R10D12.10, R11E3.1, R13H9.6, rnh-1.1, rpn-6.2, scrm-5, scrm-6, scrm-7, scrm-8,
snf-10, snf-2, snf-5, snf-7, snf-9, spe-10, spe-12, spe-15, spe-17, spe-19, spe-21, spe-4, spe-41, spe-5, spe-55, spe-6, spe-8, sulp-6, T05A7.6, T05C12.1, T05F1.8, T06C10.3, T09B4.7, T11F8.4, T15B12.2,
T19D12.5, T21G5.1, T25B9.4, T25B9.5, tag-191, tag-314, tag-344, tank-1, tbc-17, ttbk-2.1, ttbk-2.2, ttbk-8.1, ttbk-8.2, twk-37, uggt-2, W01B6.5, W02B12.12, W03A5.1, W03G9.5, W06F12.3, wht-4, wht-5, wht-6, wht-8, Y106G6D.4,
Y106G6E.1, Y116A8C.24, Y38H8A.4, Y39G8C.2, Y43C5B.2, Y47G6A.13, Y52D5A.2, Y65B4A.9, Y69E1A.3, Y69F12A.1, Y71F9AL.2, Y71G12B.27, Y92H12A.2, ZC581.2, ZC581.7, ZK1251.3, ZK354.2, ZK354.6, ZK507.1, ZK507.3, ZK596.2, ZK622.1, ZK666.8, ZK945.8, ZK970.8

Set: transmembrane receptor protein tyrosine kinase signaling pathway (GO:0007169)
